NT5C3B
Homo sapiens, miEAA, NPInter mature

microRNAs (3):
- hsa-miR-1306-3p
- hsa-miR-193b-3p
- hsa-miR-326
